Organism: Xenopus laevis
Source: Alliance of Genome Resources disease annotations
Evidence codes: IEA electronic annotation

Associated genes (2):
- pth1r.L (parathyroid hormone 1 receptor L homeolog): implicated via orthology, IEA based on PTH1R (Hsa)
- pth1r.S (parathyroid hormone 1 receptor S homeolog): implicated via orthology, IEA based on PTH1R (Hsa)

Disease: Jansen's metaphyseal chondrodysplasia
A metaphyseal dysplasia that has material basis in mutation in PTH receptor which results in short-limbed dwarfism.
Identifier: DOID:0080020
Synonyms: Jansen disease; Jansen metaphyseal chondrodysplasia; Jansen metaphyseal dysostosis; Jansen type metaphyseal chondrodysplasia; metaphyseal chondrodysplasia Murk Jansen type
Parent terms: is a autosomal dominant disease; is a metaphyseal dysplasia
